Endogenous depression
Homo sapiens, DisGeNET, all sources

UMLS: C0011573
Class: Mental or Behavioral Dysfunction

Score 0.3 or more (46):
- DISC1 (DISC1 scaffold protein)
- TPH2 (tryptophan hydroxylase 2)
- CRH (corticotropin releasing hormone)
- POMC (proopiomelanocortin)
- ADORA2A (adenosine A2a receptor)
- ALB (albumin)
- APP (amyloid beta precursor protein)
- BDNF (brain derived neurotrophic factor)
- CNR2 (cannabinoid receptor 2)
- CREBBP (CREB binding lysine acetyltransferase)
- CSF3 (colony stimulating factor 3)
- DRD5 (dopamine receptor D5)
- ACSL4 (acyl-CoA synthetase long chain family member 4)
- FGF2 (fibroblast growth factor 2)
- FGFR1 (fibroblast growth factor receptor 1)
- FTH1 (ferritin heavy chain 1)
- FTL (ferritin light chain)
- GLO1 (glyoxalase I)
- GNAS (GNAS complex locus)
- GNB1 (G protein subunit beta 1)
- NR3C1 (nuclear receptor subfamily 3 group C member 1)
- GSK3A (glycogen synthase kinase 3 alpha)
- GSK3B (glycogen synthase kinase 3 beta)
- HTR7 (5-hydroxytryptamine receptor 7)
- IFNA2 (interferon alpha 2)
- IL6 (interleukin 6)
- KCNK2 (potassium two pore domain channel subfamily K member 2)
- MIF (macrophage migration inhibitory factor)
- MTHFR (methylenetetrahydrofolate reductase)
- NOS1 (nitric oxide synthase 1)
- NPY (neuropeptide Y)
- NPY1R (neuropeptide Y receptor Y1)
- PDCD2 (programmed cell death 2)
- PON1 (paraoxonase 1)
- RELN (reelin)
- PTGS2 (prostaglandin-endoperoxide synthase 2)
- S100A10 (S100 calcium binding protein A10)
- SELP (selectin P)
- SLC6A4 (solute carrier family 6 member 4)
- SNAP25 (synaptosome associated protein 25)
- SOD1 (superoxide dismutase 1)
- TG (thyroglobulin)
- PDCD6 (programmed cell death 6)
- CADM1 (cell adhesion molecule 1)
- GHRL (ghrelin and obestatin prepropeptide)
- DIXDC1 (DIX domain containing 1)

Score 0.1 to 0.3 (2):
HAP1, MORC1

Score below 0.1, mostly text-mined (5):
COMT, DBH, HLA-B, HLA-C, ECT
